Gene list: hyperuricemia
Species: Homo sapiens
Database: Harmonizome dataset HPO Gene-Disease Associations
Description: An acquired metabolic disease that has_material_basis_in an abnormally high level of uric acid in the blood. (Human Disease Ontology, DOID_1920)
Link: http://compbio.charite.de/hpoweb/showterm?id=HP:0002149
Set type: phenotype
Association: gene-phenotype associations by mapping disease genes to disease phenotypes
Measurement: association by data aggregation

Genes (16):
ALDOB, ALMS1, CLDN16, G6PC1, HNF1B, HPRT1, MUC1, PFKM, PPARG, PPP1R3A, PRPS1, REN, SARS2, SLC37A4, TNFRSF11B, UMOD
